microRNA: mmu-miR-125b-2-3p
Species: Mus musculus
Database: DIANA-TarBase v9

Targets supported by HITS-CLIP (459):
9530068E07Rik, Abat, Abca2, Abca8a, Abcb6, Abcd3, Abhd17b, AC115631.1, Acaca, Acacb, Acbd5, Acsl1, Acsm1, Acsm5, Actr2, Adam17, Adar, Add3, Adgrl4, Adh1, Adipor1, Agl, Akap9, Akr1d1, Alb,
Aldh1l1, Aldh6a1, Aldh7a1, Aldoa, Anapc1, Ank, Ankfy1, Ankrd28, Ankrd50, Anks4b, Api5, Apob, Aqp11, Arf3, Arfgap2, Arih1, Art4, Asap1, Ascc3, Atg4a, Atl3, Atp11b, Atp1b1, Atp6v1b2, Atp6v1c1,
Atrx, B4galt1, B4galt6, Baat, Baz2b, Bckdha, Bhlhe40, Birc6, Bltp2, Brd2, Btf3, C1galt1, C5ar2, C6, Ca8, Cand1, Casd1, Ccdc71l, Ccna2, Ccnl2, Cd164, Cd47, Cd99l2, Cdc42se2, Cdh2,
Cdk13, Cdk18, Celf2, Cfl2, Chd1, Chd4, Chd7, Cipc, Clcn2, Clcn3, Clcn5, Clint1, Clk3, Cltc, Cnot1, Cobll1, Comt, Cox7a2, Cpd, Cpped1, Cps1, Crebrf, Crk, Ctnnb1, Ctss,
Cul3, Cyp4v3, Daam1, Dcbld2, Ddx17, Ddx21, Ddx3x, Ddx3y, Ddx60, Dennd1b, Det1, Dhrs3, Dhx36, Dhx9, Diaph2, Dipk1a, Dipk2a, Dmxl1, Dnajb14, Dnajc13, Dnmt3a, Dock4, Dot1l, Dpep2, Dpysl2,
Dr1, Dram2, Dsp, Dst, Dstn, Dusp5, Dusp7, Dync1h1, E130308A19Rik, E2f8, Eef1b2, Eif4g1, Eif5, Elmod2, Emc2, Entpd5, Eny2, Eprs1, Erbb2, Etnppl, Ets1, Fam149a, Fam162a, Fam3a, Fasn,
Fbxw11, Fbxw7, Fcer1g, Fem1a, Fetub, Filip1l, Fkbp8, Flnc, Fmo5, Foxo3, Foxp2, Frk, G3bp1, Gas7, Gba1, Gga3, Ghitm, Gid4, Glg1, Gm45837, Gnai2, Gnai3, Gnaq, Gpd2, Gpr21,
Gsk3b, Gskip, Gspt1, Gtpbp2, Hadhb, Haus8, Hebp1, Hectd1, Herc1, Hgd, Hif1a, Hipk3, Hnrnpc, Hnrnpu, Hpgds, Hrc, Idh1, Ier5, Igf2r, Igfbp4, Il12rb2, Inpp5d, Ipo8, Iqgap2, Itgb1,
Itih2, Itpr3, Ivd, Ivns1abp, Jam2, Kat6a, Kbtbd2, Kbtbd3, Kbtbd4, Kctd12, Kdm2a, Kif13b, Kif21a, Klf7, Klf9, Klhl3, Kyat3, Lamtor1, Larp4b, Lmna, Lonp2, Lrch4, Lrp6, Lrpap1, Lrpprc,
Lrrc8a, Lss, Luc7l2, Macf1, Magi3, Mat1a, Mavs, Mccc1, Mcm5, Mdh1, Med13, Mef2a, Mef2d, Memo1, Metap1, Mga, Mms19, Mob1b, Mpzl2, mt-Co1, Mtdh, Mtmr10, Mtpap, Naa25, Nbeal1,
Ncbp2as2, Nckap1, Nckap1l, Ncln, Ndufb11, Ndufb9, Necap1, Nedd4, Nek9, Nemf, Nemp1, Neo1, Neurl4, Nfkbid, Ngly1, Nploc4, Nr4a1, Nras, Nrep, Nrp2, Nsd3, Nsmce4a, Nup50, Oga, Ogfrl1,
Ophn1, Osbpl8, Osgin1, Otud4, P4ha1, Pa2g4, Pabpc1, Pafah1b1, Paip2, Pals2, Papola, Papss2, Parp14, Paxbp1, Paxip1, Pcdh7, Pdcd6ip, Pde2a, Pde4b, Pde4dip, Pdlim5, Pdzd8, Pgm1, Phf20l1, Phf3,
Phip, Pik3ca, Pik3cb, Pik3r1, Pip4k2b, Pitpnb, Pkp4, Plcb1, Plcxd2, Plek, Plxna1, Polr3f, Ppara, Ppip5k2, Ppp1r3a, Ppp3ca, Ppp6c, Pptc7, Prkaca, Prnp, Psmb3, Psmb9, Psme4, Pten, Ptpn2,
Pum2, Pura, Pycard, Qki, Rab14, Rab7, Ralgapb, Ranbp2, Rapgef5, Rbbp4, Rbm6, Rgs10, Rhbdd2, Rhob, Rictor, Riok1, Ripor1, Rnd3, Rnf111, Rnf123, Rnf149, Rnf213, Rnf214, Rnf217, Rps3a1,
Rsbn1l, Rtn3, S100a1, Sap30, Sbno1, Scaf8, Scn1b, Scn4a, Scrib, Sdc4, Senp5, Senp6, Sept2, Septin2, Serpinc1, Serpine1, Setd2, Setd5, Sf1, Sfpq, Sfxn2, Sgk1, Shroom2, Siah2, Sirpa,
Sirt1, Slc16a1, Slc17a3, Slc25a36, Slc31a2, Slc37a4, Slc39a3, Slc4a7, Slc7a2, Slmap, Sln, Smarca2, Smg1, Son, Spcs3, Sqstm1, Srcap, Srgap2, St13, Strap, Sucla2, Susd6, Svil, Syngr1, Syt11,
Taf1, Taok1, Tat, Tead1, Tent4a, Thrb, Tigar, Tle4, Tmem106a, Tmem248, Tmem87a, Tnf, Tnks2, Tnpo3, Tollip, Tor1aip2, Tpp1, Trappc1, Trim44, Trip12, Trp53inp2, Ttc17, Ttc7, Ttn, Tuba1b,
Tuba4a, Tubb2a, Tut4, Txnip, Ube3a, Ube4a, Ubfd1, Ugcg, Ugt2b1, Unc119b, Upf2, Uqcrc2, Usp2, Usp7, Usp9x, Uty, Vav3, Vcl, Vil1, Vps13a, Vps50, Wdr26, Wnk2, Wtap, Xiap,
Xpo1, Yod1, Ythdc1, Zbtb5, Zbtb7a, Zfhx3, Zfp532, Zfp592, Zmym4
